Organism: Homo sapiens
Source: Enrichr library Rare Diseases AutoRIF ARCHS4 Predictions
Set type: genes associated with a disease
Resource: https://amp.pharm.mssm.edu/geneshot/

Genes (200):
ANXA11, MYF6, PCYT2, TRIM54, DCAF6, PPDPFL, MYOT, TPCN1, ATP2A1, ESRRA, RP11-766F14.2, PPP1R3C, GRN, SVIL, F11, MYBPC2, TOM1, KLHL41, ADSS1, TCEA3, ASB10, MYL1, PLEKHM2, C8A, FGA,
PRKACA, FTCD, FHL3, NAGLU, TNNC2, CYP27A1, MFN2, TXLNB, H6PD, MOGS, NOP9, PYGM, ISY1-RAB43, ACADVL, F7, PEBP4, OPTN, C3, CERS2, SERPINF2, APH1A, FITM1, LMOD2, ARHGEF10L, HPN,
ABCD1, NOMO1, CKM, LAMP1, LDHD, APOC4-APOC2, SHISA4, KIF13A, PFKFB1, KHNYN, PLG, OBSCN, F2, SYPL2, CLUH, CLPTM1, YBX3, FURIN, SLC39A14, C2, MGAT4B, TMEM63B, HJV, OGDH, PPP1R3A,
P4HB, CRAT, SERPINA1, TNNI2, MYADML2, PGM1, FLII, IL13RA1, LRRC14B, SQSTM1, APOC1, PAH, ZDHHC5, TMEM38A, CASQ1, ACTA1, CHMP4B, ENO3, SLN, MYOZ1, ILRUN, NUCB1, CPB2, APOH, ALDH4A1,
ACSM5, SGCA, SYNPO, ACSL1, HPR, TMBIM1, MST1, SNTB1, JPH2, XIRP2, ALB, ITIH4, DLST, SEC16B, CTSD, FGB, FGL1, MB, SMTNL1, AMPD1, UCP3, RRBP1, GJB1, NFE2L1, SMCO1,
STAC3, COQ8A, ITIH3, FBP2, HGD, AMBP, ITIH1, ATRN, RP5-966M1.6, GPT, TMOD4, MYLK2, TRDN, TCAP, KIF1C, MAPKAPK2, EPHX1, SELENOP, GRINA, PC, ASGR2, MYH2, GAA, PACSIN3, ORM1,
DUSP3, SURF4, MGAT1, PROC, EHBP1L1, CLIC5, CACNA1S, SLC38A3, DNASE1L1, COX6A2, RPL3L, CFB, MYO18A, SCN4A, C8B, NT5C1A, C4A, TNS3, ANO6, OSGIN1, TNNT1, ATP2A2, TRIP10, RXRA, SMTNL2,
MYPN, GAMT, CORO6, FYCO1, WDR81, CEBPB, MAOB, TNNT3, ORM2, ANKRD23, VTN, POR, DHRS7C, MBL2, C10orf71, STEAP3, KLHL38, CA3, STBD1, MAT1A, PERM1, MYBPC1, HDLBP, TMEM127, SDF4

Gene set: Glycogen storage disease type 0
